Organism: Mus musculus
Source: miEAA, GO Annotations indirect mature

microRNAs (3):
- mmu-miR-3081-3p
- mmu-miR-3470b
- mmu-miR-668-3p

microRNA set: plasma lipoprotein particle oxidation (GO:0034441)
